Organism: Homo sapiens
Source: Rat Genome Database disease ontology annotations
Evidence codes: IAGP association of genotype and phenotype

Genes annotated directly (9):
- MME (membrane metalloendopeptidase): IAGP from ClinVar PMID:25741868
- BICD2 (BICD cargo adaptor 2): IAGP from ClinVar PMID:23664116
- DYNC1H1 (dynein cytoplasmic 1 heavy chain 1): IAGP from ClinVar PMID:16565160
- MFN2 (mitofusin 2): IAGP from ClinVar PMID:15549395
- CAPN1 (calpain 1): IAGP from ClinVar PMID:17576681; IAGP from ClinVar PMID:25741868
- CHCHD10 (coiled-coil-helix-coiled-coil-helix domain containing 10): IAGP from ClinVar PMID:25741868
- KCNJ11 (potassium inwardly rectifying channel subfamily J member 11): IAGP from ClinVar PMID:25741868
- KIF1A (kinesin family member 1A): IAGP from ClinVar PMID:25741868
- KCNA1 (potassium voltage-gated channel subfamily A member 1): IAGP from ClinVar PMID:26467025

Further genes annotated to more specific terms (3):
ATP2A1, MYL1, PRPS1

Disease: atrophic muscular disease
A neuromuscular disease that is characterized by an abnormal reduction in the muscle volume and atrophy.
Identifier: DOID:913
Synonyms: atrophic muscular disorder; atrophic muscular disorders; disuse atrophies; disuse atrophy; spinobulbar atrophies; spinobulbar atrophy
Parent terms: is a muscle tissue disease
Child terms with annotated genes: Brody myopathy (1); congenital myopathy 14 (1); Charcot-Marie-Tooth disease X-linked recessive 5 (1)
